Butorphanol tartrate
Homo sapiens, DSigDB

Evidence: text mining of abstracts

Genes named with it (1):
- ARSA (arylsulfatase A): PMID 22096277, 21804804, 21097433, 25007690, 21804703, 22345942
